Organism: Macaca mulatta
Source: Gene Ontology annotations
Aspect: biological process
Evidence codes: IBA biological aspect of ancestor; IEA electronic annotation

Genes annotated directly (3):
- BIN2 (bridging integrator 2): involved in, IBA; IEA
- SH3PXD2B (SH3 and PX domains 2B): involved in, IEA
- FARP2 (FERM, ARH/RhoGEF and pleckstrin domain protein 2): involved in, IEA

GO term: podosome assembly
The aggregation, arrangement and bonding together of a set of components to form a podosome, an actin-rich adhesion structure characterized by formation upon cell substrate contact and localization at the substrate-attached part of the cell.
Identifier: GO:0071800
Parent terms: is a protein-containing complex assembly; is a plasma membrane bounded cell projection assembly
